Organism: Rattus norvegicus
Source: miEAA, miRWalk GO mature

microRNAs (2):
rno-miR-140-3p, rno-miR-181a-5p

microRNA set: GO0031623 receptor internalization
